Organism: Homo sapiens
Source: Harmonizome dataset HMDB Metabolites of Enzymes
Set type: metabolite
Association: protein-metabolite associations by manual literature curation
Measurement: association by literature curation

Genes (34):
APOE, DGAT2, APOC3, MOGAT3, PLB1, APOA5, LIPC, CPT2, CETP, PNLIP, APOA1, PNPLA4, LIPA, DGAT1, LPL, CD36, PNLIPRP1, MGLL, PNPLA3, CEL, CES1, LIPG, CPT1B, SLC27A1, P4HB,
MOGAT2, CPT1A, LIPE, APOA4, MOGAT1, MTTP, PNLIPRP2, APOB, LIPF

Gene set: TG(20:0/22:5(7Z,10Z,13Z,16Z,19Z)/20:3n6)
Link: http://www.hmdb.ca/metabolites/HMDB46193
